GO term: de novo centriole assembly involved in multi-ciliated epithelial cell differentiation
Species: Homo sapiens
Database: Gene Ontology annotations
Description: Centriole assembly in which a centriole arises de novo by a process involving an electron-dense structure known as a deuterosome, rather than by duplication of an existing centriole, and occurring as part of multi-ciliated epithelial cell differentiation.
Identifier: GO:0098535
Synonyms: de novo centriole assembly via deuterosome
Parent terms: is a de novo centriole assembly; part of multi-ciliated epithelial cell differentiation
Aspect: biological process
Evidence codes: IBA biological aspect of ancestor; IDA direct assay; IEA electronic annotation; ISS sequence or structural similarity

Genes annotated directly (5):
- CCDC78 (coiled-coil domain containing 78): involved in, IDA PMID:24075808
- CEP152 (centrosomal protein 152): involved in, ISS; IEA
- CEP63 (centrosomal protein 63): involved in, IBA
- DEUP1 (deuterosome assembly protein 1): involved in, ISS; IBA; IEA
- PLK4 (polo like kinase 4): involved in, ISS; IEA
